KLHDC3 (Homo sapiens): relations recorded in MSigDB transcription factor motif sets

KLHDC3 has its expression controlled by ELK1; FOXF2; GATA1; HIF1A; MAZ; MYC; PAX4; SP1; TEAD1; TFCP2; TFDP1.